Organism: Mus musculus
Source: singleCellBase
Tissue: Duodenum

Markers, PMID 32350281 (4):
- Tff3 (trefoil factor 3, intestinal)
- Ano7 (anoctamin 7)
- Clca1 (chloride channel accessory 1)
- Muc2 (mucin 2)

Cell type: Goblet cells, Duodenum
Papers: Astrovirus infects actively secreting goblet cells and alters the gut mucus barrier
